Organism: Homo sapiens
Source: Enrichr library GO Molecular Function 2026
Set type: genes annotated to a Gene Ontology molecular function
Resource: http://www.geneontology.org/

Genes (10):
PSMB5 PSMB6 PRSS50 TASP1 BACE1 PSMB7 GGT1 ASRGL1 GGT7 GGT5

Set: Threonine-type Peptidase Activity (GO:0070003)
